Organism: Xenopus tropicalis
Source: Alliance of Genome Resources disease annotations
Evidence codes: IEA electronic annotation

Associated genes (1):
- slc52a3 (solute carrier family 52 (riboflavin transporter), member 3): implicated via orthology, IEA based on SLC52A3 (Hsa)

Disease: Brown-Vialetto-Van Laere syndrome 1
A Brown-Vialetto-Van Laere syndrome that is characterized by progressive bulbar palsy with sensorineural deafness that has material basis in homozygous or compound heterozygous mutation in the C20ORF54 gene (SLC52A3) on chromosome 20p13.
Identifier: DOID:0080785
Synonyms: BVVLS1
Parent terms: is a Brown-Vialetto-Van Laere syndrome; is a autosomal recessive disease
